Organism: Homo sapiens
Source: Human Protein Atlas

Genes (17):
BFSP1, BFSP2, CRYAA, CRYAB, CRYBA1, CRYBA2, CRYBA4, CRYBB1, CRYBB2, CRYBB3, CRYGA, CRYGB, CRYGC, CRYGD, CRYGS, LIM2, MIP

Gene class: Eye lens protein
